Organism: Homo sapiens
Source: Alliance of Genome Resources disease annotations
Evidence codes: IAGP association of genotype and phenotype; IEA electronic annotation

Associated genes (4):
- ABCC2 (ATP binding cassette subfamily C member 2): implicated, IAGP PMID:10053008; IAGP PMID:9425227; IAGP
- SLCO1A2 (solute carrier organic anion transporter family member 1A2): marker via orthology, IEA based on Slco1a1 (Rno), Slco1a4 (Rno)
- ABCC3 (ATP binding cassette subfamily C member 3): marker via orthology, IEA based on Abcc3 (Rno)
- RDX (radixin): implicated via orthology, IEA based on Rdx (Mmu)

Disease: Dubin-Johnson syndrome
A bilirubin metabolic disorder that involves elevated levels of unconjugated bilirubin without elevation of liver alanine transaminase and aspartate transaminase enzymes as a result of the deficient ability of hepatocytes to secrete conjugated bilirubin into the bile.
Identifier: DOID:12308
Synonyms: ABCC2-RELATED CONDITION; ABCC2-RELATED DISORDERS; chronic idiopathic jaundice; chronic idiopathic jaundices; DJS; HBLRDJ
Parent terms: is a neonatal jaundice; is a Hereditary Hyperbilirubinemia
